u138mg
Homo sapiens, Harmonizome dataset HPA Cell Line Gene Expression Profiles

Human glioblastoma cell line; established from a 47 years old human male. (BRENDA Tissue and Enzyme Source Ontology, BTO_0002127)

Set type: cell line
Association: gene-cell line associations by differential expression of gene across cell lines
Measurement: gene expression by RNA-seq

High expression (814):
LNPK, COPS8, ITGA10, VCAM1, FKBP1A, CEP250, SMG9, FKBP1C, SPECC1L, SCG5, COL10A1, ATG12, MYH9, HSPB6, FAM161B, THOC5, ELMO2, ZHX3, SLC38A12, COPRS, MINAR1, RTTN, DLGAP4, GUCD1, MAP3K3,
SOCS5, ZNF699, HGS, INHBA, SS18, CHMP6, IFT27, SERTAD2, ILK, ELAC2, CNTNAP1, MIMS1, CBLB, INSYN2B, ABL1, TAS2R31, MAP3K20, NTRK3, CDRT15, BMPR2, C18orf54, POSTN, ZMAT3, SPAG9, ADAMTSL1,
CYS1, ACO1, COL1A1, SYNC, ZNFX1, ITGA11, CRYAB, EFEMP2, HAS2, TTPAL, HIF1A, GLIPR1, TCF19, FLOT1, SUGCT, BIRC2, TESK1, DDB2, GOLGA8G, SERINC3, GOLGA8F, TENM2, FAP, EOGT, GRPR,
ATL3, FGF5, EPG5, KIAA1328, ACP5, STAM2, PCNX4, MACIR, NKX3-1, E2F7, CEMIP, TMX3, PLCG1, BGN, PARP3, ACTN1, COG1, PCNX1, ATP2B1, TMPRSS15, SLC22A4, SIPA1L1, PCDHGC5, CC2D1B, PEAK1,
LOXL3, CHST14, CCDC137, FGF7, LRRC15, PHF13, CCDC14, TMEM131, GAS2L1, PIGT, ITPRIP, FUBP3, IMPACT, MAST2, RAB11FIP5, SCUBE3, NFASC, TRAM2, MAMDC4, RECK, AOX1, FLCN, ZSCAN30, DNER, MOK,
LAMA2, PRRX1, TLN1, RABGEF1, SOD2, LOX, SEPTIN11, WDR45B, SERPINB2, STK36, ZDHHC8, C1QTNF2, KCTD7, HYCC1, SMPD1, ABCC9, AP2A1, ARHGAP24, HCFC2, SNAPC2, SANBR, PMAIP1, SGIP1, DNAJB4, SLC35A5,
SLC9A5, POGLUT3, RALBP1, VCX3B, NF2, IGFN1, IKBIP, FBXO22, SERPINE1, ARHGAP22, RAB23, APPL2, SPDL1, ZFYVE1, ANGPTL4, TAGLN, CNPY4, DSEL, MMP1, DDX42, TMEM127, APLF, HECW2, NFIX, PPP4R1,
PCSK1, PCDHB16, MRC2, PDGFRB, COL6A1, SERPINB7, ZNF441, PTPN1, ELK3, CCSER2, YWHAB, ENTPD4, UBE2Z, NPTX1, THY1, FN3KRP, SEMA4F, TBCEL, DAB2, SLC37A2, GABBR2, NPLOC4, WNT5B, PRDM11, STC2,
HIC1, PDGFRA, DAPK3, GPR176, LZTR1, MSANTD2, CRYBB2, ERCC2, PHTF2, CTIF, NR3C1, TRIM3, NDST1, IDUA, RAPH1, COL1A2, ALCAM, GBP3, UBC, FEM1C, FRMD6, MICAL2, CHI3L1, SBSN, JAM2,
TENM1, HMOX1, SLC39A6, CAMK2D, DCN, ARL16, DLG1, SMURF2, LRRN4CL, CALU, PCDH18, FITM2, TIMP2, RAB22A, RANBP3L, C19orf12, TPM4, COLGALT1, DRAM1, CCDC80, MMP9, MME, RPTOR, C11orf68, MROH8,
TPMT, ADM, ADTRP, DACT1, KLF7, IRGQ, ANGPT1, ADAM21, MCFD2, ENG, USP35, EMILIN1, FAF2, MTCL2, LIMS3, TNPO2, MMP2, TFPI2, LSM14B, MFSD11, THBS2, ZNF621, KRT14, TMEM43, KLF6,
CAMK2N2, NEDD4, IGFBP5, ARHGEF40, ZGPAT, DIRC3, NPR3, PCOLCE, CGRRF1, PAX8, CSPG4, VCX3A, SGCD, TMEM132B, CHSY3, COL6A2, IL34, BCAP29, FBN1, LNX1, ESS2, ZNF23, MT2A, ZNF583, STC1,
CLDN12, TWSG1, INPP5E, YPEL5, MED15, PLPP3, DSN1, UTP25, SPOCK1, TM9SF4, DNAJC16, RCAN1, ENPP2, RASA4, EPAS1, TMEM168, COL5A3, EFR3A, NBR1, CLIC4, CYLD, CPEB2, PANX1, ZNF700, FAM156A,
ASB1, CDH13, TAS2R19, GPR137, ATP6V0E1, PAPPA, ZNF281, KCNJ2, RICTOR, OGFOD3, SLC36A4, FAM156B, FOSL2, FMNL3, CDR2L, SCARF2, CTSB, YY2, ADAMTS14, NID2, WTIP, TMED7, P4HA2, SYDE1, AKT1S1,
IL1R1, ADAMTS12, NAGK, ADAT1, TMEM87A, PDE3A, MMP3, MAP3K7CL, PDCD6IP, PRR16, PLPPR4, POFUT1, RGS3, WDFY1, NEDD4L, CLMP, RND3, STEAP1, NTAN1, ATG14, TUBB6, UAP1L1, SGCE, SLC9A8, SLC39A13,
ACVR1, ECM1, RRAS, SLAMF8, BBS5, SFRP2, ZC3H14, NAV3, SLC35E4, STAT2, PRKAA1, QRFP, ZFYVE26, ZSCAN22, NAPG, LMO7, ATP10D, CRIPAK, DAAM2, TRAK2, CLTC, CACNA1C, TUBG2, CDC42EP3, KIRREL3,
KCNE4, LACTB, CCN1, AMPH, NSF, COL5A2, RPS27L, LAMA4, SYTL3, KDSR, ADAMTS2, KIF3B, ZNF407, CCDC92, GARRE1, KIAA1549L, COL8A2, JRKL, BRI3, CLDN18, PLEKHH2, PKD2, LIMS1, SBDS, FLRT2,
ANTXR2, PLEKHM2, WDFY2, RTEL1-TNFRSF6B, PLBD2, ITGA5, HSPB7, CIC, PGS1, DUSP18, PIGK, PURA, DORIP1, TGOLN2, KCNMA1, MAP4K5, TIPE3, GFPT2, RALY, LRRC46, ABCA8, APH1B, DYRK3, CYP20A1, PHPT1,
APP, TBC1D9, TOR1B, ANXA5, MYADM, LENG1, C21orf91, C1R, ZNF160, WNT3, PRR11, GPR135, TMEM158, DDX31, CA9, ZNF324, CYB5R3, BMPER, RTN4, NTM, SNX16, RGS4, LIX1L, C12orf75, KLHL21,
CFL2, PRKAR1A, SKI, RGMB, CSNK1G3, STEAP3, LAG3, NEK10, B3GNT9, ANO10, CERCAM, SLAIN2, DDR2, F2RL2, HMGXB3, TPD52L2, PAM, LIMS4, TP53INP2, PCDHB5, BNIP3L, DPYD, AMIGO3, PCDHB3, SLC12A4,
SNAPC1, FAT4, MAFB, SERPINE2, CCDC93, GPR68, TCF7, CRTAP, EXOC7, PAPPA-AS1, ANKRD13A, EXT1, CDHR3, TEAD1, ALPK2, ENPP1, PRKACA, CD274, DCAF5, SNED1, FN1, CBLN3, CXCL3, DZIP1L, FAT1,
PLOD2, BDNF, NR3C2, USP32, RAB3B, MAMSTR, ANKRD12, MICALL1, PSMC3IP, HIVEP2, TSPAN5, LOXL2, PRRT2, ARL6IP6, ZNF410, VGLL3, DBF4B, GALNT5, KCNIP3, SOCS3, TRABD2A, FGF2, AP3S1, CREB3L1, RASA4B,
CALD1, PCDHGC3, JAZF1, ANPEP, BEND6, DCUN1D3, CRIM1, STEAP2, MRGPRF, VEGFC, TBC1D17, LIF, REP15, ZNF512B, RNF215, QSOX1, METRNL, PTX3, KIF18B, LMF2, KATNBL1, LAPTM4A, TNIP3, TOM1, LAYN,
ZNF2, CNTD1, PSMG2, SPEG, PDGFC, NAGLU, MAP3K6, HMCN1, COL8A1, RNF24, ZNF20, PLXDC1, MTCH1, MAP4K4, PHF20, SLC4A4, TRAM1L1, ZNF439, C22orf23, C8orf58, FOXD1, PMM1, PRELID3A, SPHK1, PIGU,
MAP3K2, BAALC, TGFBR2, RALGAPB, LGALS1, LUM, ELL2, KIFAP3, SLC25A37, ANKAR, NPC1, PPFIA4, ADAMTS4, RBBP9, HIPK4, SLC30A7, PDLIM5, PICALM, UBL3, SPOCD1, TNFSF12, NPR2, SGCB, KLHL5, CYBRD1,
ETV2, ITGAV, ATP6V1D, AMMECR1L, COL16A1, PLAC9, MXRA7, FOXJ2, CPED1, RGPD2, ACMSD, SAP30BP, SMIM29, RNF152, PLAUR, ABL2, TICAM2, MAP7D1, GYS1, TMEM237, KPNB1, BCL2A1, PKIG, PIAS3, CLIP3,
HTRA1, ABI3BP, APBA1, VASN, LPIN2, EVA1A, NCKAP1, HEPH, NR1D2, BCAR1, BRIP1, DYNC2H1, MTCL1, SMAD4, GMFB, BRD4, TRIOBP, SMIM3, TAF13, FAIM2, IL11, PODNL1, PDCD1LG2, ZBTB47, CA12,
RRAGC, LOXL1, ZNF575, TBX15, NTNG1, KCTD20, DNAH6, EIF6, LINC01119, TGFBI, DSE, SCN2A, EXT2, ITGB1, EPN1, CFH, ZEB1, TGFB1I1, CPLANE1, DHRS7, SNAI2, ZNF654, KCNB1, DIDO1, TNC,
CEP164, MGAT5B, AK5, EDIL3, KIF18A, TEN1, LRRC32, DNAJC13, WSB2, TSHZ3, TEX9, CPNE1, PLEKHG2, PCDH10, KIF13A, TMEM200A, LMAN1, F2R, VTI1B, GUCY1A2, TFPT, GNL1, TIMM21, KCNG1, LIN7B,
ARL13B, GLT8D2, SIRPA, JHY, FAM171B, NAGS, SCAF1, SPDYE2B, SSH1, PRKCSH, GORAB, ARSJ, RAB3GAP1, LINC02901, DYNC1I2, MED27, CD109, ANKRD54, C5orf24, STOML1, YAP1, SPPL2A, DCUN1D4, PCDHB8, KCTD17,
COL5A1, SPDYE2, SH3D19, CDH11, PID1, SLC20A2, FGFRL1, SPRED1, FDX2, WDR91, MMP14, MFGE8, IL4I1, GRN, DKK3, CAMSAP2, CFAP184, EPHA5, CAPN5, TPM1, PHLPP2, KIAA0408, PEA15, TRIM56, PHF1,
WASHC4, SNTB2, DPP4, MYBL1, FHL1, FHAD1, CAV1, PI4KA, TTL, MAPKBP1, CCDC15, PCDHGB7, PDPN, KCTD16, PYGO1, WIZ, SOCS4, PTPN12, CHI3L2, SIGLEC15, EIF2AK4, C1S, GHR, RPRD1B, NRIP3,
SRFBP1, OXTR, ANGPTL2, H6PD, GNAI1, ATP2B4, ELFN1, ARHGAP1, LUZP1, PPARD, ARHGAP31, RAB31, ASXL1, TNIP1

Low expression (1424):
TMC5, PSMD5, PLAA, RINL, XIAP, RPS6KL1, PTPN4, TGIF2-RAB5IF, STAG2, MAP3K9, FOCAD, ATP2A3, CAAP1, C9orf72, EML2, EPB41, IFT74, C1orf115, FIGNL1, ATP11A, CTRL, ZNF594, ZDHHC12, TMCO6, VSIR,
ASRGL1, EXOC6, SYNGR2, RPS6KA1, SLC38A9, CELSR2, STRBP, NDUFB1, PTER, COX7C, TMEM216, EIF2AK1, ATP5MJ, MTREX, MYBL2, CATSPER3, RRP1B, GSDMD, SPTBN2, RPS23, GPBP1, TTYH2, ABLIM1, MIER3, SLC30A5,
NFYC, ST6GAL1, COX7B, MRPL45, TAF7, RPL21, MARS1, GLRX5, EPRS1, TTN, SLCO4A1, UCP2, POLE2, ENOSF1, KGD4, CREG1, RPA2, CYRIB, EEF1G, SGSM3, RAB11FIP1, PTCH2, WARS1, RPS4X, SMIM8,
TBCA, PLEKHJ1, UTP14A, ATP5F1B, JTB, CNKSR1, RAP1GAP, ATP5IF1, SLC25A4, GDPD1, RPL30, DNAJB11, NUP210, MUC20, PLPBP, TUSC2, TIMCC, GOLPH3L, RAB4A, VAMP8, ALDH18A1, RPL10A, PARD6B, CTC1, DICER1,
MKRN1, RPL4, GATM, RPL12, PNPLA7, BTF3, ADPRHL1, XAB2, XPA, EIF4B, NDUFA1, ARHGEF19, GOPC, MOAP1, PSMD4, TPD52, GPR160, RPL3, SLC12A7, MTHFD2, AKR1A1, NACA, CHTOP, PROSER1, TGDS,
SETD3, VDAC3, RPL36A, RPL35A, PYM1, GLUD2, RFX2, COG2, SCD, GCLC, RDH13, OSBPL9, GGACT, RPP25L, HNRNPA2B1, MLLT3, SDF2L1, VPS72, BORA, JUND, MRPL50, CERT1, MKNK2, LRRK1, P2RX5,
TMCC3, TTC9, TFR2, OXCT2, BACH2, MYOM1, FABP5, EPHX2, TESMIN, HPDL, ACTRT3, ICA1, IRF5, RPL39L, CRACR2A, RBM47, SH2D2A, USP2, PARL, RPL39, RPS27A, PCCB, EPB42, RPL7, ACTR3C,
NRF1, NSUN5, REPIN1, NSA2, RPL19, MGAT4A, NDUFA7, ZNF706, CCNDBP1, MKNK1, NME6, NPM1, AIFM1, FAM120B, CTSH, PLS1, TXLNG, TMC6, PRPF19, COL9A2, KIF21B, EIF3H, PPP6C, CFAP298, LONP1,
PRPSAP2, ABITRAM, PDCD2, TYW3, ZNG1E, NBEAL2, MAP3K1, GPI, PSMD3, SLC39A4, MTA1, PPA1, BTG2, HMGCR, SNAI1, ENSA, TSACC, AHSA1, RPL23A, TMEM183A, NSMCE4A, ANAPC16, C6orf120, PNKD, HMGB3,
CCNK, CCDC88C, UBXN2B, RPL6, TAF9, ZNG1C, FLVCR1, NOLC1, TRABD, PKN3, SFXN4, SARNP, RPL41, DDX49, MRPS31, HMCES, DDIT4, PIM3, ARV1, CKS2, BMP8B, DMAP1, PRXL2A, HNRNPH2, EEF1A1,
PSMB1, CDK7, C2orf68, MFSD8, SERP1, LIPT2, CITED4, MLXIPL, SLC45A4, TCP10L, TNFRSF10A, JAK3, CXCR4, DLL3, DNAH14, F10, SLA2, LMTK3, NGFR, TMEM52, GALNT12, GRM2, ATP5MC3, SERPINF2, CNFN,
ADAMTSL5, PLEKHB1, BMP8A, RNF43, CRB2, ECT2L, CGREF1, CCDC120, CDC42BPG, SLC2A8, ASPNAT, DNAAF1, KCNQ4, TNNC1, TMOD1, CYB5A, EIF4EBP2, NACA2, MRPS21, RPL36, RBM23, CHCHD10, ZNF713, SYNGR1, SPOCK2,
ZBTB33, SINHCAF, LRP5, SNRPE, PM20D2, SOD1, RND1, BORCS5, SLC2A11, SEC24C, LRRC39, SMN2, ZNHIT3, SMN1, DEPDC1B, MRPS25, RASSF7, PHF8, TSR2, ALDH2, MRPL16, ZNF195, RGS14, PARD6A, GGCT,
CCNB1, STXBP2, HNRNPC, MCCC2, RCCD1, PIK3IP1, MYO1G, GFM2, LYSET, NDUFA8, PET100, NKRF, PSMC1, SHMT2, HELB, RPS8, SFR1, APEH, POLR1D, VDAC2, COX6A1, REPS1, ETFRF1, RPS12, PSMB3,
TTC19, RPL27A, TSPAN33, HNRNPCL1, TAF12, UQCC5, RPS17, PGAM5, ALDOC, RPUSD3, RPL23, DIMT1, ABCA3, KHK, CTH, MIEN1, TMA16, SQLE, OBSCN, DHCR7, BCL2L11, RAB3IP, JMY, JMJD8, RPS13,
SHMT1, CHD7, MRPL13, GDI2, DNAJA4, CHMP4A, DOCK8, PSMA5, RBBP4, REX1BD, MCAT, RNF10, UBN2, H2BC13, PFKFB2, CCT3, C5AR1, PTPN6, PAIP2, IGBP1, EFCAB13, SAPCD2, GARS1, GSR, SMKR1,
LBR, SCARB1, RPS15A, TAF15, INTS8, BMS1, CHCHD1, GLUD1, JUP, PRUNE1, PUDP, RPS10, GRIPAP1, GFI1, MED8, ATF7IP2, OMA1, FLOT2, PTGES3, EBP, NETO2, METTL25, SLC16A10, RHBDF2, PSAT1,
C3orf62, MRPL57, RSL24D1, RMND5A, MRRF, METTL3, MTARC2, MACROH2A2, CKMT1A, CKMT1B, TMEM37, MUC4, DSC3, EML2-AS1, RSAD2, SSUH2, CMTM8, GNG7, RASGEF1B, KCNJ11, NOS3, LAMP3, KCNH2, GPRC5C, HACD4,
DERL3, CPLX1, PBX4, DLL4, GMFG, SSTR2, ZNF711, TNNI3, MYO7A, HHEX, ACTL8, CD79A, PIK3AP1, RUNX3, S100P, SYCE1L, CASKIN1, KCND3, RAB38, AK7, MEGF11, MPLKIP, NUDT5, N4BP3, BLTP3A,
MRPS27, NUDT13, KBTBD4, PYCR2, PRRT3, MYO5C, PLEKHA7, TPT1, PGD, ZNG1F, SLX4IP, POC5, FZD3, TRIM11, MOGS, ZFHX2, UBE3D, ATF6B, TIMM23, CGN, NPM3, ANKRD46, SBK1, PODXL2, RTN3,
ZC3HAV1, PPHLN1, RPL29, CPLANE2, DRAM2, ICOSLG, PRICKLE3, HNRNPF, COX15, YY1, ATP5F1C, SYT15, BCCIP, COX6B1, TWNK, RFXAP, RPS24, C2, SLC29A3, MSH3, PIM2, MAP7, LTBP4, FRAT1, BDP1,
ZMYM2, HSD17B7, RFXANK, DNPH1, HMGN1, TIGD3, ASF1A, PLIN2, ATP5MK, TMED4, FBXL15, PPP4R1L, CCDC12, TFB1M, ACACA, MCRIP2, PIK3CB, TRPV3, PLAGL1, HSD17B10, TMEM70, BAZ2A, MFSD6, PPP4R3A, NDUFB8,
CFAP119, SLC37A4, HINT3, COX5B, MSRB1, SSBP1, F11R, FPGT, OVGP1, CAPS, RPLP2, RPP38, ARHGAP27, DHRS11, KLHL9, SNRPD2, PIN4, TLE3, RBM38, GEMIN7, ABCA7, PQBP1, EEF1B2, ABHD18, FLAD1,
RPL10, EAPP, PRR5, PFDN6, TALDO1, MMAB, CUTC, RPL18A, FCHSD1, MYCL, BAG1, HNRNPA1, VRK2, DCLRE1A, RPL34, NUP133, RPLP0, CFD, MZB1, SHANK2, RAPGEF5, C8G, CPVL, DNAJB13, ABCG1,
KCNK5, SLC27A2, TMEM45B, PADI2, NSG1, KCNK12, SELENBP1, TNFSF9, LGALS4, NMNAT3, LCN12, C9orf153, HPGD, IRAK3, HGD, COBL, OGDHL, FGF22, BIK, GRB7, HAP1, SYK, ZFP3, PP2D1, HSH2D,
USP43, NEURL1, TNFRSF11A, SLC37A1, SEPTIN3, NDUFB3, RPS3, ZNF385C, TRAP1, CREB3L4, FCHO1, LYN, LYZ, CTSC, ZNF704, CCDC121, RIBC1, GIPR, RHPN2, FNTA, H2AC14, ZNF396, PAPOLA, SLC7A5, SFXN2,
ZCCHC9, TSEN2, TIMM23B, KLHL26, PPP2R5C, DMC1, PYROXD2, TGIF2, GMEB1, NRARP, CTSZ, GNL2, GTF3C6, PHKG1, CUL1, CCT8, MDN1, TTLL12, HSPA4L, MIF4GD, ANP32E, PPP5D1P, RPL15, NHERF1, L1CAM,
RRM2, DCPH1, NDUFAF4, ZDHHC11, TMC8, FDFT1, DNAAF5, KIAA1958, VRK1, TKT, UQCRH, PABPC1, GON7, DNAJC19, ERP29, FAM120AOS, PIGP, MSI2, FOXO4, LACTB2, AASDH, NDUFB9, PCID2, POLR2K, MED12L,
FGD3, MOB3B, PMF1, MROH6, HGH1, DHRS13, TRAPPC13, RBM33, NEK3, ATP5ME, TERF1, ST3GAL5, CNBP, PIK3C2B, CCNC, ERCC8, NIPSNAP1, BCR, AP3M1, PPIH, GSKIP, ZNF839, LYPLA1, MALSU1, TMEM258,
FMC1, TRNAU1AP, SUPV3L1, CPSF6, TFDP1, STOX1, RNF139, PA2G4, TMEM140, ADCY7, LNX2, RPL11, GPT, CPT2, ZNF589, CISD1, SNRPA, SNRPA1, PDIA5, SDHC, LRRC8B, ACADS, YEATS4, ANP32B, CNNM3,
RBBP7, DENND1B, ZNF687, LAGE3, NAXE, DHFR, CWC27, TRAPPC11, SAP18, RPL5, LSM4, COA1, RPL35, PRMT5, PLD6, PSPH, SETDB1, THEM4, IDI1, DOC2A, ACYP1, GOT1, BRCC3, PPARGC1B, LDB1,
UFSP2, PRKAR1B, KDM1A, TRMT10C, RPL37, CUL4A, MARK1, CDH23, YBX2, FUOM, LRRC3, SRSF12, ABCB1, ZYG11A, ANKRD20A3P, ANKRD20A4P, RASGRP2, FNDC10, HSD17B14, CUX2, NEK5, KRT17, C3orf70, MGAT3, RNF32-DT,
GALNT14, FOXO6, SGK2, HES2, RSPH1, ZAP70, MYO1A, LRRC61, CDKN1C, TNS4, CA2, LAMC3, PDLIM3, PKP1, RYR1, KLHL32, RAB42, WSCD1, CD40, SLC9A2, TOX2, ELOVL2, HNRNPA1L2, NUS1, TSFM,
MICOS10-NBL1, ANKRD16, FDPS, RRP12, RPLP1, ABCB7, SPEN, INTS10, MRPS17, CNPY2, CRYZ, IGF1R, BLOC1S2, RUNDC3A, FAM186B, CIAPIN1, RNF19B, SCAI, YARS1, FRAT2, COX8A, HYLS1, TATDN3, ZNF766, COL9A3,
UBA52, ADCK1, TXNRD1, SYMPK, B3GNT4, ELP1, CARS1, MBD6, CHD1L, EPS8L1, JAGN1, TMEM69, EPB41L5, USE1, MFNG, RPS18, POLR3B, PRDX3, LRP8, ACER2, SCARF1, CHD2, NCOA7, UQCRB, LSM7,
EEF2, VAMP1, ATP5PF, SLC25A5, FOS, ATPAF1, ZNF33B, ORC3, NDUFS6, NDUFB5, RPS6KA5, TUBGCP3, CDKN2AIP, SOCS7, CHAMP1, MLLT10, LPCAT1, HEMK2, SNRNP35, LYPD3, TIMM17B, PIBF1, RSPO1, LAMTOR5, ARHGEF7,
PUM1, SMG8, LGALS8, SLC25A19, BAIAP3, ASCC1, GLUL, UFC1, UBQLN4, AFG2B, COMMD6, RTN4IP1, RANGRF, COXFA4, UTP15, POLR2H, FGFR4, RPSA, POLR3E, RNF125, AKAP9, DUSP2, DIP2B, C10orf95, TRMT10B,
SORL1, GFUS, ZNF140, CATSPERG, ERMARD, CENPV, GHITM, C1orf35, ERMP1, SULF2, HNRNPK, PPP1R35, EIF2B1, PRKD2, H3-3A, GTF2H2C, MTMR14, DNA2, TFAM, ATP6V0E2, ING1, GRAMD4, ATP5PB, PRKCZ, AKAP6,
TBC1D30, LLGL2, COX5A, MYO5B, ASNS, EIF2S3, FASTKD5, ZCCHC7, FAM117B, CHAC2, COPS5, UBE2D4, ZDHHC11B, MAIP1, TROAP, GCH1, KDM3B, RGS16, NET1, ATF4, SLC27A5, DLEC1, PLAC8L1, MKRN2OS, TESC,
ADCY10, MYO15A, HS6ST2, ANKRD20A2P, ANKRD20A1, LRRN2, CD52, KLHDC9, NACAD, TMEM74B, CCDC3, MCIDAS, KEL, CASS4, KCNC3, RASGEF1A, CYBB, SH2D3C, MT1F, H2AC25, MLC1, SLC8A2, PARP15, SLC67A1-AS, VIPR1,
STK33, SDK1, B3GNT3, SLC44A4, FAM106A, RPL3L, WNK2, CHGB, CCDC68, NOD2, SLC16A14, A4GALT, SACK1E, PNMA8A, P2RY2, STAR, MAF, IFNLR1, DTX1, PACSIN1, CEACAM6, PDE6A, NANOS1, MTAP, SKIC8,
RPL22L1, NPRL2, UBAP2L, EIF3F, RPL22, ANTKMT, MCM9, WIPI2, IDE, DENND11, SENP2, FCGBP, TMEM106C, PUS1, GALC, YDJC, TDRKH, FOXP3, TMTC4, COX7A2, TRIM7, CORO2A, MYCBP, TUFM, DPM3,
RNF135, NPIPB7, NAAA, RPL32, PSMA6, CHFR, NSDHL, RPS9, KCNAB2, EXOSC7, CTU1, SLC60A1, ZNF664, RBM15, PREP, GNAT2, POLB, IK, YTHDF2, IKZF5, NDUFS5, TRIM59, TRIM14, EIF3E, KRABD5,
SEMA4D, STK11, PPP1R15B, LARP1B, TMEM41A, CCT6A, RFC4, YPEL1, SNRPF, CHLSN, APTX, EIF3B, TDG, BCL7A, NT5DC1, RDM1, APOC1, REM2, SHPRH, ACBD7, SEL1L3, TMEM192, CYBA, HDGF, ZNF620,
MED11, SNX10, DENND1C, CLYBL, TSPAN15, ERG28, RPIA, POMP, LTA4H, RNF32, GABPB2, NAA35, STK40, CHCHD2, RPL8, MAP7D2, HIP1R, TESK2, ZC3H12B, DMTN, RPS27, CLCN5, IL27RA, TOR2A, SYTL1,
DPY30, FAAH, NOP53, ARHGAP19, PPP1CC, ASPRV1, IMMT, MRPS14, FGD4, STAT6, GTF3C2, NBEAL1, ILF2, FH, TDP1, IPO11, TOP1MT, HOMEZ, MPHOSPH8, AGAP4, PPTC7, TMEM167A, FRG1, CUZD1, MRS2,
SREBF2, NPAS1, RBMX2, CCAR1, MRPL49, UQCRC2, NOA1, SLC68A1, KIF9, DCBLD1, ACVR2B, EIF2A, EPOP, HSPD1, GRHL1, ITGAL, SERPINB5, ACSBG2, MAT1A, RHBDL3, RRH, SERPINA5, HPD, DNAI7, HSD17B13,
VWDE, PDGFRL, FSTL4, SCAND3, BIN2, FAM182B, ANXA8, NPC1L1, ITPRIPL1, C9orf152, HENMT1, ZBED10P, LRG1, KSR2, CACNA1H, CACNA1D, NUP210L, ARK2C, IPCEF1, FBXW12, TMEM178A, GDF1, ASB2, RGMA, HEYL,
SLC17A9, PTPN7, FAM151B, CORT, FIG4, UBAC1, CCND2, MAF1, NDUFAB1, BLOC1S4, PREB, PLCG2, ACBD4, C6orf136, DDX24, ATP5MC1, RPL13A, SNAI3, SS18L2, POLR1B, HVCN1, TRUB1, SEM1, EPSTI1, TOMM7,
UBE4B, KDM4A, YJU2, MFSD2B, CEP70, ULK2, LSM3, ZFYVE27, CDC26, MRPS26, SEC23IP, COX14, PROB1, TMEM160, NINL, COQ8A, HDAC8, NFE2L3, FRA10AC1, SDHAF3, CNNM4, ECHS1, SESN1, POLD1, ADAT3,
LRRIQ3, PANK1, GSTK1, GRK2, RBM7, ATE1, SMARCC1, INTS9, SIRAL2, EMILIN2, FAM174B, SLC17A5, EDRF1, SRSF7, BRI3BP, PARG, MRPS33, CCNG1, MAP3K21, MTIF3, SLC25A52, SH3BP1, STMN3, RPL24, HSPE1,
RPS7, GRK6, NCBP2, VMA22, SGPP2, LRPPRC, CBS, BORCS6, LARP4, CIB2, EMC9, COX6A1P2, ZNF317, PARP1, ATP6V1G1, CPSF1, SAFB, RAD50, ANAPC15, FMC1-LUC7L2, SMDT1, NAA10, FOXD4L4, STX18, B4GALT3,
LMNTD2, ITGA2B, PPWD1, PAXIP1, IKZF4, TAMALIN, GCHFR, RSL1D1, FAHD2B, GRTP1, TRIM33, EMB, GRK3, SIM2, ESRRA, STX17, TRMT11, HMGN3, PABPC3, MSMO1, GALNT7, H2BC6, PITHD1, DDX55, SMAP1,
GALNT6, CIPC, MBP, H2AC13, ZNF740, ZMYM3, SPAG8, PCK2, VSIG10L, FGFR3, FOXO1, UBE2D1, ATP8A1, NUP42, SFT2D1, PTPRF, HOOK1, MTUS1, THOC3, MRPS28, CLK2, PCMT1, GTPBP4, PNISR, GKAP1,
WWOX, FBRSL1, LGALS9, TCP1, H2BC26, ZBTB7C, POU4F1, CD247, VAV1, KLC3, KCNV2, ALOXE3, ENTPD8, TAF7L, NAALADL1, CSF2RA, FNDC8, PALMD, KRT13, LRTM3, SLC34A3, HUNK, TXK, APOA1, EYA2,
FXYD6, RBP4, HIGD1B, HOXB7, SCIN, DNAH2, RBPMS2, CYP26A1, SFTPB, LYNX1, CFAP92, DRICH1, IGLON5, PLIN5, COLEC11, PLEK, RBM11, ALB, FAM27D1, CES1, GDA, PRSS16, PRKCQ, TLR2, CPAMD8,
GARIN5A, DRC5, GYG2, SYT17, ALOX5, ERVW-1, TSPYL5, CMTM2, FAM110C, GRIP1, MPV17L, ZNF124, UPF2, RPL26, RPL18, FAM135A, PEX11G, CA14, BOLA2B, FSAF1, KLLN, FAM222A, RHOF, FOXK1
